Organism: Homo sapiens
Source: Harmonizome dataset CTD Gene-Chemical Interactions
Set type: chemical
Association: gene-chemical associations by manual literature curation
Measurement: association by literature curation

Genes (25):
- TNF (tumor necrosis factor)
- IL6 (interleukin 6)
- TIRAP (TIR domain containing adaptor protein)
- MAPK1 (mitogen-activated protein kinase 1)
- CSF2 (colony stimulating factor 2)
- ELANE (elastase, neutrophil expressed)
- AKT1 (AKT serine/threonine kinase 1)
- RELA (RELA proto-oncogene, NF-kB subunit)
- NFKBIA (NFKB inhibitor alpha)
- MAPK8 (mitogen-activated protein kinase 8)
- ALB (albumin)
- MAPK3 (mitogen-activated protein kinase 3)
- CXCL8 (C-X-C motif chemokine ligand 8)
- MAP2K1 (mitogen-activated protein kinase kinase 1)
- MAP2K2 (mitogen-activated protein kinase kinase 2)
- TLR2 (toll like receptor 2)
- RAF1 (Raf-1 proto-oncogene, serine/threonine kinase)
- JUN (Jun proto-oncogene, AP-1 transcription factor subunit)
- IL10 (interleukin 10)
- HMOX1 (heme oxygenase 1)
- LTF (lactotransferrin)
- CXCR2 (C-X-C motif chemokine receptor 2)
- NOS2 (nitric oxide synthase 2)
- CCL2 (C-C motif chemokine ligand 2)
- PTGS2 (prostaglandin-endoperoxide synthase 2)

Gene set: lipoteichoic acid
A teichoic acid which is covalently bound to a lipid. (Chemical Entities of Biological Interest Ontology, CHEBI_28640)
Link: http://ctdbase.org/detail.go?type=chem&acc=C009900
